Organism: Homo sapiens
Source: Enrichr library Rummagene signatures
Set type: gene sets mined from supplementary tables of open-access papers
Resource: https://rummagene.com/

Labelled up (427):
ABCA3, ABHD2, ACTN1, ADAD2, ADAMDEC1, ADAMTS17, ADAMTS9, ADAT1, ADGRL2, AGAP1, AGPS, AHI1, AHR, AKAP1, ALG8, ANK1, ANXA2R, APOL1, APOL2, APOL3, APOL4, ARHGEF25, ARHGEF26, ARHGEF28, ARHGEF7,
ARRB1, ASAH1, ASB6, ASIC2, ATF6, ATP5MC2, BAALC, BASP1, BBOX1, BCDIN3D, BCL2L13, BIRC6, BLTP3B, BMP7, BNIP1, BRD2, C1RL, CACNA1C, CACNB4, CACNG2, CALCOCO1, CASTOR2, CASTOR3P, CATSPERB, CC2D2B,
CCDC127, CCT6B, CD6, CDH13, CDIPT, CDK2, CDON, CELF3, CEP250, CFAP100, CFAP20DC, CFAP418, CHID1, CHMP6, CHST4, CIDEA, CLCN6, CLMN, CLPB, CLSTN2, CLSTN3, CNOT10, CNTFR, COL25A1, CORO1A,
CROT, CSAD, CTAGE1, CTAGE15, CTAGE4, CTAGE6, CTAGE8, CTAGE9, CTBP1, CTNNA2, CWF19L1, CYB5D2, CYP1B1, CYRIB, DBH, DBNDD2, DENND2B, DEXI, DIO3, DIPK1B, DISC1, DLG3, DPH6, DPP10, DPP3,
DR1, DYNLRB2, EDEM2, EEF1A1, EEF1A1P5, EFCAB3, EIF2B5, EIF4A1, EMX2, EPHA2, ERMAP, FAM20A, FAM228A, FBLN2, FBXL13, FERD3L, FEZF1, FGF14, FKBP14, FOXP4, FRMD6, FUT8, FZD4, GAD1, GALNT11,
GALNT2, GMDS, GREB1L, GRID1, GRK3, GSTCD, HAS2, HDAC2, HDAC7, HEXIM1, HID1, HIPK1, HIVEP3, HMMR, HNF1A, HNRNPLL, HOOK2, HOXA10, HOXA3, HOXA6, HOXB6, HOXC11, HOXC6, HOXD1, ID2,
IFFO1, IFITM2, IFITM3, INTS12, ISM1, ITGA9, ITGAD, ITGB1, IWS1, JAKMIP3, JMJD1C, KANSL3, KATNIP, KCNG1, KCNMA1, KCNN3, KDM4C, KHDC1, KHDC1L, KIAA1671, KIF26B, KIRREL3, KLC2, KRT82, L3MBTL2,
LAMA1, LCN6, LDHB, LINGO1, LITAF, LIX1L, LMCD1, LMNTD2, LRRC59, LRRN2, LSAMP, LTA4H, LY6E, LYPLAL1, LYVE1, MACC1, MAFG, MAGI2, MAMDC2, MARCHF4, MASP1, MATN1, MCM3AP, MIA2, MID1IP1,
MLEC, MMP19, MMP25, MOB2, MPP3, MRGPRF, MRPL49, MRPS30, MSI2, MUC20, MUC21, MYCN, MYO1D, NAA38, NCKAP5L, NECAP1, NFIA, NHS, NINJ2, NNT, NOL4L, NPSR1, NR2C2, NRXN2, NSUN5,
NSUN5P2, NUP107, NUP62, OGFR, OR2A1, OR2A42, OR4F16, OR4F21, OR4F29, OR4F3, OR52B2, ORC2, OSBPL10, OSER1, P2RX5, PAK1, PARM1, PCBP1, PCDH15, PCDH9, PCOLCE, PDCD4, PDHB, PDLIM3, PDZD7,
PDZRN3, PEA15, PELI3, PES1, PFKL, PHACTR2, PHC2, PI15, PITPNA, PLAGL1, PLCB1, PLCH1, PLCL2, PLD2, PLXNB3, PNPO, POLR1H, POU5F1, POU5F1B, PPP1R16A, PRCD, PRKAG2, PRKCE, PRKCZ, PSD4,
PTP4A2, PTPN14, PTPN3, PTPRB, RAB11FIP2, RAB6A, RAB6C, RAB6D, RABGAP1L, RASGRF2, RBM26, RCAN3, RECQL4, RFX3, RHOBTB2, RIMBP2, RNF112, RNF144A, RNF217, RPH3AL, RUNX1, RUVBL1, SAP30BP, SCAP, SEMA5B,
SERBP1, SERPINE1, SFRP4, SGMS1, SGSM3, SHANK2, SLC12A2, SLC16A12, SLC1A7, SLC25A1, SLC26A4, SLC30A8, SLC44A1, SLC47A1, SLC47A2, SLC4A3, SLC7A4, SLCO4A1, SLCO5A1, SLIT3, SMARCC2, SMG6, SMPX, SNX31, SOCS2,
SORBS2, SOX1, SOX2, SOX9, SPATA31D3, SPNS3, SPTBN5, SRGAP1, SRRM3, SRSF4, SSH2, SSTR5, ST3GAL5, STARD10, STEAP4, STIM2, STPG3, STX3, SUPT4H1, SYT13, SYT9, SZT2, TAL1, TAX1BP1, TCERG1L,
TCF7, TECR, TENM2, TET1, TFAP2A, TFPT, THADA, THOC7, THRB, THTPA, THY1, TIPE3, TIRAP, TLR5, TLX3, TMEM132A, TMF1, TNFRSF10A, TNFRSF10B, TNFRSF10C, TNFRSF10D, TP53I13, TP73, TPM1, TPT1,
TPT1P8, TRABD2B, TRDN, TRHDE, TRIM16, TRIM16L, TRIM39, TRPM3, TSPAN33, TTC28, TTC34, TTN, TTYH2, TUB, TXNDC12, UNC5B, UROD, VPS13A, VPS52, VPS53, VWA5B1, VWC2L, WARS2, WASH2P, WASH3P,
WASH4P, WASH6P, WASHC1, WDR81, WDR86, WEE2, WNT11, WWTR1, XXYLT1, YPEL3, YY1, ZBED3, ZBTB47, ZFAND2A, ZFTA, ZMAT3, ZNF219, ZNF23, ZNF267, ZNF512B, ZNF536, ZNF592, ZNF593, ZNF608, ZNF652,
ZNF836, ZNF841

Gene list: PMC5116129-12861 2016 139 MOESM1 ESM.xls-up Adult Vs foetus-Unnamed 18
Study: PMC5116129
